Organism: Arabidopsis thaliana
Source: Gene Ontology annotations
Aspect: cellular component
Evidence codes: IDA direct assay

Genes annotated directly (3):
- ICK5 (Cyclin-dependent kinase inhibitor family protein): located in, IDA PMID:18948957
- KRP6 (KIP-related protein 6): located in, IDA PMID:18948957
- FBL17 (RNI-like superfamily protein): located in, IDA PMID:18948957

GO term: male germ cell nucleus
The nucleus of a male germ cell, a reproductive cell in males.
Identifier: GO:0001673
Synonyms: male germ-cell nucleus
Parent terms: is a germ cell nucleus
